microRNA set: Runx1
Species: Mus musculus
Database: miEAA, NPInter mature

microRNAs (50):
mmu-miR-103-3p, mmu-miR-107-3p, mmu-miR-125b-2-3p, mmu-miR-128-3p, mmu-miR-130b-3p, mmu-miR-135a-1-3p, mmu-miR-140-3p, mmu-miR-145a-3p, mmu-miR-1894-3p, mmu-miR-1897-3p, mmu-miR-1929-5p, mmu-miR-203-3p, mmu-miR-21a-3p, mmu-miR-23a-3p, mmu-miR-23b-3p, mmu-miR-27a-3p, mmu-miR-27b-3p, mmu-miR-291b-3p, mmu-miR-297a-3p, mmu-miR-297b-3p, mmu-miR-297c-3p, mmu-miR-33-3p, mmu-miR-338-3p, mmu-miR-377-3p, mmu-miR-382-3p,
mmu-miR-409-3p, mmu-miR-410-3p, mmu-miR-411-3p, mmu-miR-421-3p, mmu-miR-465a-3p, mmu-miR-465b-3p, mmu-miR-465c-3p, mmu-miR-466a-3p, mmu-miR-466b-3p, mmu-miR-466c-3p, mmu-miR-466d-3p, mmu-miR-466e-3p, mmu-miR-466l-3p, mmu-miR-467g, mmu-miR-505-3p, mmu-miR-540-3p, mmu-miR-541-5p, mmu-miR-568, mmu-miR-6240, mmu-miR-6539, mmu-miR-669g, mmu-miR-669n, mmu-miR-673-3p, mmu-miR-876-3p, mmu-miR-878-3p
